GO term: adenylylsulfate kinase activity
Species: Canis lupus familiaris
Database: Gene Ontology annotations
Description: Catalysis of the reaction: adenosine 5'-phosphosulfate + ATP = 3'-phosphoadenylyl sulfate + ADP + H+.
Identifier: GO:0004020
Synonyms: adenosine-5'-phosphosulfate 3'-phosphotransferase activity; adenosine-5'-phosphosulphate 3'-phosphotransferase activity; adenylyl-sulfate kinase activity; adenylyl-sulphate kinase activity
Parent terms: is a kinase activity; is a phosphotransferase activity, alcohol group as acceptor
Aspect: molecular function
Evidence codes: IBA biological aspect of ancestor; IEA electronic annotation

Genes annotated directly (2):
- PAPSS1 (3'-phosphoadenosine 5'-phosphosulfate synthase 1): enables, IEA
- PAPSS2 (3'-phosphoadenosine 5'-phosphosulfate synthase 2): enables, IEA; IBA
